cellular response to ecdysone (GO:0071390)
Drosophila melanogaster, FlyEnrichr library GO Biological Process GeneRIF Predicted zscore

Set type: genes predicted for the term from their co-expression with genes already linked to it

Genes (51):
- ttk (tramtrack)
- PDZ-GEF (PDZ domain-containing guanine nucleotide exchange factor)
- Sik3 (Salt-inducible kinase 3)
- Nup153 (Nucleoporin 153kD)
- skd (skuld)
- fs(1)h (female sterile (1) homeotic)
- Deaf1 (Deformed epidermal autoregulatory factor-1)
- Ptp4E (Protein tyrosine phosphatase 4E)
- hep (hemipterous)
- spen (split ends)
- Sirt1 (Sirtuin 1)
- Mrtf (Myocardin-related transcription factor)
- jub (Ajuba LIM protein)
- mahe (maheshvara)
- chm (chameau)
- rno (rhinoceros)
- EcR (Ecdysone receptor)
- Sec16 (Secretory 16)
- Unr (Upstream of N-ras)
- Ptp10D (Protein tyrosine phosphatase 10D)
- Trf2 (TATA box binding protein-related factor 2)
- Gug (Grunge)
- HDAC4 (Histone deacetylase 4)
- slpr (slipper)
- S6kII (Ribosomal protein S6 kinase II)
- AGO1 (Argonaute-1)
- mnb (minibrain)
- jing (jing)
- da (daughterless)
- east (enhanced adult sensory threshold)
- stx (stuxnet)
- Jarid2 (Jumonji, AT rich interactive domain 2)
- pum (pumilio)
- dx (deltex)
- Pc (Polycomb)
- Ubr3 (Ubr3 ubiquitin ligase)
- psq (pipsqueak)
- Pcl (Polycomblike)
- glec (gliolectin)
- bin3 (bicoid-interacting protein 3)
- Crtc (CREB-regulated transcription coactivator)
- hang (hangover)
- S (Star)
- osa (osa)
- H (Hairless)
- Set8 (SET domain containing 8)
- Tlk (Tousled-like kinase)
- CTCF (CTCF)
- cg (combgap)
- chn (charlatan)
- nej (nejire)
